Organism: Caenorhabditis elegans
Source: Gene Ontology annotations
Aspect: molecular function
Evidence codes: IDA direct assay; IEA electronic annotation

Genes annotated directly (2):
- dcap-2 (m7GpppN-mRNA hydrolase dcap-2): enables, IDA PMID:16199859
- dcs-1: enables, IDA PMID:12871939; IDA PMID:15383679; IDA PMID:18430890; IDA PMID:22985415; 3 more

Shown not to apply (1):
- dcap-1 (mRNA-decapping enzyme 1): enables, IDA PMID:16199859

GO term: 5'-(N(7)-methyl 5'-triphosphoguanosine)-[mRNA] diphosphatase activity
Catalysis of the reaction: a 5'-end (N2,N2,N7-trimethyl 5'-triphosphoguanosine)-ribonucleoside in mRNA + H2O = a 5'-end diphospho-ribonucleoside in mRNA + 2 H+ + N7-methyl-GMP. Can also use (N7-methyl 5'-triphosphoguanosine)-ribonucleoside in mRNA as a substrate.
Identifier: GO:0140932
Synonyms: m(7)GpppN m(7)GMP phosphohydrolase activity; m(7)GpppX diphosphatase activity; m(7)GpppX pyrophosphatase activity
Parent terms: is a pyrophosphatase activity
